Organism: Drosophila melanogaster
Source: FlyEnrichr library GO Biological Process GeneRIF Predicted zscore
Set type: genes predicted for the term from their co-expression with genes already linked to it

Genes (102):
Hsp27, PlexB, shg, Fas3, B-H1, psq, rt, grh, kkv, AdamTS-A, gukh, fz, Nrg, Gli, ft, eyg, hh, exp, CtBP, ed, magu, ck, wg, ds, crb,
Tollo, fw, obst-A, EcR, mth, Cad99C, CG3632, bowl, Cad96Ca, uif, fj, rols, GILT1, vari, sinu, PKD, qsm, ogre, Dad, ec, dx, fz2, pk, tsl, N,
Duox, shf, modSP, Mtpalpha, Ser, Tnks, sn, Nrx-IV, dlp, en, hbs, GNBP3, ihog, Nep2, spz3, Ask1, Tudor-SN, Inx2, sdk, ara, Sema2b, fng, mew, Egfr, CBP,
numb, wnd, Gfat1, ci, tkv, sas, Dredd, Dlish, br, heph, sano, Dll, mav, Act5C, shd, knk, Cirl, 18w, ovo, Lrt, tnc, Ptp10D, Inx3, serp, klar,
Ance, esn

Gene list: extracellular matrix organization (GO:0030198)
